Megalencephaly-Polymicrogyria-Polydactyly-Hydrocephalus Syndrome 2
Rattus norvegicus, Rat Genome Database disease ontology annotations

An overgrowth syndrome comprising megalencephaly, hydrocephalus, polymicrogyria, and sometimes polydactyly. (OMIM)

Identifier: DOID:9002186
Synonyms: megalancephaly-polymicrogyria-polydactyly-hydrocephalus syndrome 2; MPPH2
Parent terms: is a Megalencephaly-Polymicrogyria-Polydactyly-Hydrocephalus Syndrome
Evidence codes: ISO sequence orthology

Genes annotated directly (1):
- Akt3 (AKT serine/threonine kinase 3): ISO from OMIM; ISO from ClinVar PMID:17576681
